GO term: outer dynein arm
Species: Sus scrofa
Database: Gene Ontology annotations
Description: Outer arm structure present on the outer doublet microtubules of ciliary and flagellar axonemes. Outer dynein arms contain 2-3 heavy chains, two or more intermediate chains and a cluster of 4-8 light chains. Inner and outer dynein arms have different functions in the generation of microtubule-based motility.
Identifier: GO:0036157
Synonyms: outer dynein arm complex
Parent terms: is a axonemal dynein complex
Aspect: cellular component
Evidence codes: IBA biological aspect of ancestor; IEA electronic annotation

Genes annotated directly (2):
- DNAI1 (dynein axonemal intermediate chain 1): part of, IBA; IEA
- DNAI2 (dynein axonemal intermediate chain 2): part of, IBA; IEA

Genes annotated directly: part of, IEA (5):
- DNAAF19 (dynein axonemal assembly factor 19)
- DNAH17 (dynein axonemal heavy chain 17)
- DNAH5 (dynein axonemal heavy chain 5)
- DNAH9 (dynein axonemal heavy chain 9)
- NME8 (NME/NM23 family member 8)
